# Spindle

Organism: Homo sapiens
Source: Harmonizome dataset COMPARTMENTS Text-mining Protein Localization Evidence Scores 2025
Set type: cellular component
Association: protein-cellular component associations from automated text-mining of biomedical literature
Measurement: association by text-mining

The array of microtubules and associated molecules that forms between opposite poles of a eukaryotic cell during mitosis or meiosis and serves to move the duplicated chromosomes apart. (Gene Ontology, GO_0005819)

Genes (1000):
CD34, AURKB, THY1, PLK1, ENG, KIF11, CDK1, BUB1B, PTPRC, NT5E, AURKA, CDC20, NDC80, TP53, BUB1, NUMA1, KIT, CENPE, PECAM1, TGFB1, CENPA, CD44, INCENP, CCNB1, PCNT,
ITGB1, BUB3, KIF2C, ESPL1, CTNNB1, PTTG1, PTTG2, GAPDH, CDH2, FN1, ASPM, SNAI1, H3-5, H3-4, H3-7, MYC, AKT1, TPX2, BIRC5, CDCA8, KIF23, CCNL2, KIF4A, EGF, CD99,
MYH14, CD99L2, NUF2, KNL1, H2BC21, PIK3CA, SNAI2, PLK4, RACGAP1, ZEB1, CKAP5, CNTLN, CD68, PXDNL, KIFC1, BCL2, CCNA2, PIK3CG, EGFR, NEK2, PIK3CB, CLSTN1, CALD1, TACC3, CDC14A,
AURKC, CENPF, ERBB2, KIF20A, DLGAP5, MTOR, PDGFRA, ANO1, ECT2, CPAP, IL6, TTK, CDK2, CCND1, CDK5RAP2, POU5F1, CENPC, CDKN2A, CASP3, RHOA, ANLN, CAMKMT, INS, ESR1, CHEK1,
CDK4, BRCA1, BGLAP, NUSAP1, MDM2, SOX2, ANXA5, ALK, RUNX2, TNF, CCNA1, PROM1, NANOG, KIF18A, BRAF, PGR, ENO2, MAD2L1, KIF2A, ATM, KRT7, CHEK2, SGO1, PTEN, SOX10,
ITGAM, SASS6, CEP192, TOP2A, MMP9, WEE1, CENPS-CORT, KIF15, TWIST1, PCNA, KDR, RAD21, STAT3, NES, SKA1, KYNU, IL1B, CENPT, SPC24, SPAG5, PDGFRB, CCNB2, ALCAM, MYOG, WDR62,
MCAM, CDC42, PHC3, ZW10, KRT5, IDO1, S100A4, NEDD1, SMAD2, CXCL12, STMN1, SOX9, CDC25C, CETN2, KRT19, RCC1, VIM, FGF7, REC8, CLIP1, IGF1, NCAM1, SYP, KIF2B, GFAP,
COL1A1, SKA3, MAPK3, IFNG, CETN1, SRC, CEP55, ZEB2, EWSR1, MYOD1, MMP2, FGF4, CDH5, CD8A, CD4, FOXM1, FGF10, DSN1, NF1, ACAN, CD274, TUBGCP3, H2BC11, H2BW1, H2BK1,
STIL, H2BW2, H2BC12L, H2BC12, H2BC3, H2BC14, H2BC15, H2BC26, FGF8, H2BC9, H2BC13, FGF9, H2BC17, HASPIN, H2BC18, PARP1, NIN, H2BC1, BAG2, CENPI, WT1, H2BC5, KIF14, GSK3B, VWF,
IL10, HIF1A, FGF5, FGF3, FGF18, CD19, STAT6, FGF16, FGF6, FGF17, HMMR, CDPF1, MCPH1, FGF20, FGF22, CENPB, CXCR4, CEP152, CETN3, CALB2, SGO2, HAUS6, TJP1, CEACAM5, TERT,
KRT8, SMAD3, BMP2, CLASRP, MAPRE3, ZWINT, TDO2, TRIM26, KRT14, DCTN1, KMO, UBE2C, BRCA2, CDC25B, KIF18B, TGFB3, CEP135, JUN, CXCL8, SSX2, CLASP1, ZWILCH, SKA2, CENPH, NUMBL,
CD163, EPCAM, TUBGCP2, HJURP, SMC3, NDE1, KRT18, PARD3, NUMB, CCL2, VCL, SHH, SLCO6A1, IDO2, CDK6, CDC27, CDC6, E2F1, CCP110, PDPN, RABIF, VCAM1, CIB3, KLF4, NEK6,
SMAD4, SPO11, NGF, NRAS, KNSTRN, NTRK1, NFKB1, CD24, NGFR, TGFB2, FGF13, PRC1, CDKN1B, HRAS, KITLG, SPOUT1, ERLN, FMN2, DNAH8, BMP4, RANGAP1, BAX, CENPU, NDEL1, GLB1,
NCAPG, NTRK3, CCN2, CENPN, TAGLN, LMNB1, TCHP, BDNF, NEK9, MAP2K1, CEP63, H2AX, SMARCB1, TNKS, IL4, ABL1, SLTM, MIS12, H2AC20, H2AC19, ANPEP, RAD51, SPAST, MASTL, SSX1,
CCNB3, MYH11, CDC5L, HAAO, DCTN2, CALM3, TRIP13, GDF9, CENPO, TLE1, MAP4, MYCN, NAB2, CDC25A, TFPI, NKX2-1, TGFBR1, PPARG, RANBP2, BAG1, IL2, LGALS4, FGFR1, FBXO5, BCL2L1,
IL1A, NOTCH1, PAX8, KRT20, HSP90AA1, CDCA5, CALML5, NF2, CALML3, CROCC, DYNC1H1, CALML4, CALML6, MRC1, HSP90AB1, ATRX, GLI1, H1-0, HDAC9, TUBB3, TP53BP1, CEP170, CD86, PTK2, FBXW7,
RET, PIK3C3, HDAC6, CR2, ALPL, VPS72, MKI67, SP7, CR1, WAPL, ICAM1, CD9, CSF2, TGFBR2, IGF1R, CSF3, FOS, DNTT, TNMD, PRKDC, TUBG1, MAD1L1, PAX3, YAP1, BMP7,
MCL1, PLK2, RAN, SACK1D, GPSM2, EZH2, TACC1, CD63, FZR1, CDC16, POSTN, NTF3, SERPINA2, PLK3, TEK, CDT1, TUBGCP4, LMNB2, CLASP2, TNFSF11, CFL2, SIRT1, MMP3, CCNE1, CTLA4,
PXDN, TIMP1, MMP1, FLT1, KIF22, WNT5A, LOX, SPARC, CD1E, CEP164, NRG1, ALDH1A1, CDC23, TNFRSF8, CASP9, PTGS2, FGFR3, PAX7, HSPA4, WNT3A, PVALB, XPO1, SMC4, TUBGCP6, MINK1,
IBSP, PAX6, MAPRE1, AXIN1, CD1B, IGF2, CDKN3, CSF1, CNTROB, RCC2, MITF, DNMT1, SERPINE1, CD80, ABCG2, SKP1, AMH, NPM1, TWIST2, MZT1, COL2A1, IFNA1, CMKLR2, CDCA2, RB1,
CD1C, JAK2, HMGA2, FOXO1, ERCC6L, SCRIB, COL1A2, CYCS, TUBA1A, AKAP9, HDAC1, BLOC1S2, DCN, IDH1, ABCB1, JAG1, GJA1, SST, SFI1, ITGA6, SATB2, CASP8, FOXP3, PDS5A, MEI1,
RAB11A, HAUS8, KIF20B, STAT5A, LATS1, TNKS2, KIF3A, PBK, FLT4, CENPL, CDC7, GATA4, CKAP2L, NEDD9, RANBP1, CENPK, EGR3, STAT5B, CENPQ, ZNF207, SIRT2, CREB1, PTCH1, DICER1, CENPW,
LATS2, COMMD3-BMI1, DES, CHFR, FGFR2, ROS1, RRM2, FLT3, ACTA2, MELK, MMP13, FSCN1, TYR, FUT4, MYBL2, FUS, ANGPT1, RIC8A, SMTN, CCL5, CD1D, MIS18BP1, ALPG, MAPK1, PRKACB,
RPS6KB1, SDHC, QPRT, CNN1, TUBB2A, OCLN, TPR, COL3A1, SEPTIN7, IFT88, IL13, PDGFB, PRKACG, GATA3, LIF, TSG101, ERBB3, TUBA4A, PDCD1, ITGA5, FOXC2, MSN, CEP57, CNTRL, BMP15,
MAPT, POTEF, CEP250, NEK7, CDX2, MMUT, KNTC1, DKK1, RAD50, ZP3, ALPP, TFE3, NCAPH, H4C7, MAP7, STK11, NUP107, NEK1, JTB, MUC4, MUC1, MAD2L1BP, TSC2, LMNA, CCND2,
AHCTF1, NUP98, XIAP, MMP14, AXIN2, ACMSD, BCL2L11, ILK, HCRT, CD79A, EGR1, CXCL1, MORN1, OLIG2, VTN, MEIKIN, HAUS1, SS18, TUB, EIF2AK3, TGFA, TUBE1, TYMS, S100B, RBFOX3,
MMP7, TG, HPRT1, TLR4, AHR, CAV1, CD2, SLC2A1, ROCK1, SMAD7, GNRH1, EZR, NOTCH3, GTSE1, PIEZO2, CCNE2, LEF1, IFNA2, CD81, KATNB1, RASSF1, DBF4, DDR2, ENTHD1, IFNA13,
TUBGCP5, TP63, RUNX1, SUN1, IFNA21, CYP19A1, LYVE1, SYCP3, IFNA8, IFNA16, TAC1, IFNA7, IFNA5, BICD2, IFNA10, IFNA14, IFNA6, CDKN2B, PLEK2, MB, WNT1, CDK5, CENPM, TUBA1B, FLNA,
NCAPD2, BGN, CUL1, KIZ, SMARCA4, PPP1CC, CEP120, MAPK8, BANF1, PLK5, FABP4, IFNA4, SRY, MLH1, IFNA17, CEP72, NUP133, EML4, HORMAD1, PLEK, FIGN, RDX, KAT2B, FOXO3, CXCL10,
ODF2, ARHGEF2, RNASE3, TUBB8, LGR5, SPDL1, MGMT, CLDN7, AADAT, YWHAE, BRD4, LIMK1, PFN1, BTRC, NOTCH2, NUDC, CCNF, PPP1R7, TFRC, UBE2S, NTRK2, CENPP, FGF1, TIMP2, NCAPD3,
ESCO1, GLI2, CSPP1, ETV6, DVL1, TUBA1C, DIAPH3, SDC1, MYH6, AXL, CLDN1, STAT1, AGXT, EMD, PRL, PGK1, ARHGAP1, HAUS3, GPT, DNMT3A, THBS1, USP44, ENSA, KATNA1, APOE,
UCHL1, TNFRSF11B, RPS6KA1, CD40, LEP, XRCC6, GADD45A, CD5, TBL1X, OFD1, CCR2, PRG2, MYRF, PLAU, TERF1, MARK2, NINL, LIN28A, CD38, PMCH, EP300, CDC45, PPP6C, CDK7, BARD1,
TLN1, TNFAIP6, XRCC5, DYNLL1, ISL1, PSRC1, POMC, TUBB2B, HDAC2, MIS18A, EDN1, UNC119, GPC3, CDH11, CA4, ARID1A, MYB, H2AZ2, SSX4B, ERBB4, IQGAP1, SUMO1, ESR2, AIF1, SSX4,
SMC1B, ITGAV, CTNND1, FBL, PDGFA, HAS2, CKS1B, HDAC3, NOG, VEGFC, GNAQ, KIF5B, CSF1R, SRF, GNA11, MYF5, SMC1A, E2F2, APP, SMC5, MCM3, MAD2L2, CEP290, FASLG, HMOX1,
KIF24, PFN3, CLTC, CENPX, TUBA8, CCND3, SERPINA1, PFN4, B2M, TLN2, DNMT3B, KYAT1, STAG3, PTGDR, CCL3, ITGAX, RAD52, WEE2, ARL13B, POC1A, FCGR3B, TACC2, PSMD5, TLE6, SSX2B,
HEY1, ARPP19, TBP, MDC1, H3-3B, IL3, B3GAT1, CTTN, TOP2B, UBE2I, BECN1, EXO1, SETD2, LUM, CTRL, LOC124905743, CPEB1, DHDDS, NUP153, MUS81, NEK11, ETV4, PAICS, LBR, ACTA1,
E2F4, ERVFRD-1, OIP5, PPP2CA, ERV3-1, ETV1, KCNJ6, AREG, MCM5, ERVW-1, NCOA2, ANAPC11, HCLS1, CASP7, PDCD1LG2, KIFC3, MCM4, PKM, SDHB, ITGB3BP, ANAPC15, BCR, MYH10, ESCO2, CDKN1C,
GOLGA2, CSNK1A1, YWHAZ, MYOCD, PDS5B, EIF4EBP1, STARD9, EPAS1, SOX17, NIPBL, MAP9, IFT81, CAMSAP2, VANGL2, MYO10, MCM6, DAZL, INVS, PAX2, TTL, E2F3, BMP6, WRAP73, FYN, AKT2,
CD33, CKS2, ID1, IL11, TUBD1, PAFAH1B1, FANCD2, NFKBIA, PIWIL1, CTSK, P4HA1, TFCP2, GATD3, DCX, TOPBP1, MSH6, ADCY10, USP28, LHCGR, PPP2R2A, ITGA2, BANF2, HBEGF, RPS6KA3, CANX,
ANAPC10, LRP5, CLSPN, RBPJ, CCR7, CCM2, CEP350, CUL3, CA9, NEK8, RALA, P4HA2, IHH, KAT2A, IDH2, SCARB1, MSH4, BORA, MAGI1, MYH2, EIF4E, SOD1, CEP131, MSH2, CCL4

Link: http://amigo.geneontology.org/amigo/term/GO:0005819
